positive regulation of blood pressure
Macaca mulatta, Gene Ontology annotations

Any process in which the force of blood traveling through the circulatory system is increased.

Identifier: GO:0045777
Synonyms: up regulation of blood pressure; up-regulation of blood pressure; upregulation of blood pressure
Parent terms: is a regulation of blood pressure
Child terms with annotated genes: positive regulation of systemic arterial blood pressure (3); positive regulation of blood pressure by epinephrine-norepinephrine (1)
Aspect: biological process
Evidence codes: IBA biological aspect of ancestor; IEA electronic annotation

Genes annotated directly (3):
- GLP1R (glucagon like peptide 1 receptor): involved in, IBA
- TBXA2R (thromboxane A2 receptor): involved in, IBA
- TAC3 (tachykinin precursor 3): involved in, IBA

Genes annotated directly: involved in, IEA (4):
- CARTPT (CART prepropeptide)
- ID2 (inhibitor of DNA binding 2)
- OR51E2 (olfactory receptor, family 51, subfamily E, member 2)
- QRFP (pyroglutamylated RFamide peptide)

Further genes annotated to more specific terms (4):
ACE ADRB1 AVP CYP11B2
